Factor: SUMO2 (small ubiquitin like modifier 2) (part 6 of 7)
Species: Homo sapiens
Database: GTRD 20.06
Method: at least one ChIP-seq meta-cluster of the factor in the promoter, -1000 to +100 bp from the transcription start site

Bound genes, continued:
IGLV11-55, HMGN1P13, PITX1, MRPL53, ZNF491, ENSG00000203761, PCDHGA7, TTC7A, CENPW, MIRLET7I, RIOX1, GTF2IP4, MTIF3, HMGCR, PGAP4, ENSG00000279472, LRP6, NKX3-2, EPB41L4A-DT, CHRAC1, ENSG00000247324, ENSG00000272969, GNAQ, STPG4, RANBP9,
ARHGAP23, C6orf47, UCKL1, LINC02288, AC005972.1, AL158152.2, CNDP2, ENSG00000276685, SEMA3B, SYNJ2, AP005131.4, MB, REG4, ENSG00000231547, CHRM3, AC122694.1, AARS2, ENSG00000280277, RNF141, IDI1, SPPL2B, NGLY1, SMYD3, RPL21P72, ADPRM,
UNC119, CDKL4, SLC31A2, RNF212-DT, CDK11A, ENSG00000280187, STARD13, LOC102723324, MELTF-AS1, BCDIN3D, LLGL1, AC129510.1, TMTC3, LINC01293, LCLAT1, TSSC2, HLA-DMA, HCG18, UBIAD1, SOWAHB, HADHB, HLA-DMB, RAB15, ENSG00000259060, TRPS1,
AC023310.4, RNF187, GFUS, MIR3143, ENSG00000249116, EIF1AX, PLAG1, ST7-OT4, HEYL, BCAP29, GPX1, AP4B1, ENSG00000196295, MED27, CNGA4, LOC124900421, LINC02901, ENSG00000274381, ENSG00000004866, NCKIPSD, ELOVL1, ENSG00000279753, KCNJ1, COQ3, LINC01585,
ENSG00000267314, CSNK1D, KRT8P41, LINC02253, CYBC1, EIF2AK1, ANXA1, USP3-AS1, NPTN, ENSG00000223473, SNURF, INGX, CTDSP2, SMG7-AS1, CFAP43, SORBS1, WIPF1, MAPK11, ENSG00000271040, TFPI, LINC01433, HTR6, GCSH, CDC123, TRNP1,
GPX7, ENSG00000248925, KDM5D, FABP5, HRH1, NIBAN3, PM20D1, CAP1P2, MIR3178, CEP76, NIT2, MIR141, RNA5SP265, ENSG00000272081, RPRML, MIR1915HG, USP34-DT, ST8SIA5-DT, VPS29, RPL36AL, PI16, LOC124904795, SKP1, NME2, ZYX,
CMC2, UBE2M, ALDH3A1, ENSG00000258650, TSPAN14, C17orf113, CUTA, METTL13, ENSG00000251301, ENSG00000124224, SLC29A2, FIS1, ARHGAP17, HAUS3, ZBTB14, SNX6, RABEPK, FOXJ3, CCT4, ITPRIP, ALDH1A3, COMMD8, ERCC6L2, ENSG00000280893, ENSG00000267396,
MCC, DOCK8, POM121L2, SHROOM1, ANKRD10, MIR638, FOXB2, ENSG00000229289, FAM184A, VDAC1, ANKRD46, LINC01549, RAET1E, PRSS56, SYPL1, B3GNT2, MRPL49, MTSS2, NTF3, ZNF616, NPB, GSKIP, B4GALT5, HIPK1, PACSIN1,
PGAM1, AKTIP, HELZ, CPNE8, ENSG00000279257, SRRM1, AC008083.3, CDH20, MFGE8, SEMA3F, POMT2, PTGES3L, MAPK6, HOXA10-HOXA9, COQ7, DNAJC16, COCH, ENSG00000228782, EVX1, TMEM109, IGLV3-19, LETM2, TMEM132E-DT, GJA3, PTGES3,
GPATCH11, LINC02987, NOBOX, LINC01547, ENSG00000253720, RNF215, MPHOSPH6, PPAN-P2RY11, PDCD6IP, HNRNPA3, UBE2W, IHH, RCN3, FLNB, ENSG00000254271, ARIH2, MRPL46, AC117462.1, SF3B5, PCCA, AL117332.1, COMMD7, KDM1B, WDR36, AL357127.1,
AC009509.2, UQCC3, AC100791.2, ADPGK, AC006960.3, BCL7C, SNORA7A, LOC107984195, GCK, SOD3, SLC25A40, ENSG00000254760, LIMS2, NUDC, NLGN1, ABCC10, SEL1L2, RING1, HPCAL1, OTUD6B, DEF6, HMGXB4, AC008738.7, RASSF10, MUTYH,
KICS2, LINC03013, SDF4, AL157392.5, TOP6BL, AC019080.5, BAZ2B, DTD2, MALT1, ENSG00000235084, CLEC3B, ENSG00000234076, TLCD4-RWDD3, ARHGEF6, LRPPRC, KCTD2, SRSF6, ENSG00000237753, LINC00682, PALM2AKAP2-AS1, HABP2, CNN2, LINC02282, DUSP22, NUDT15,
ENSG00000268400, ZNF274, CPT1A, AC026803.2, PDZD2, MBD6, DPP4, ENSG00000254294, SREBF1, SYCN, SLC30A7, PRMT1, DEPDC5, ALMS1, FFAR3, PITHD1, MARCOL, NAA30, DPY19L2P2, LOC105372430, HARS1, IFIH1, ANKRD11, TRIM7, LINC02809,
SERBP1, LRRC59, TCP11L1, PRPF31, PTGR1, LOC124901051, MIR23A, GET3, TNFAIP1, TMEM161B-DT, TNPO3, ENSG00000227036, PSME1, ENSG00000283000, KAT2B, ZC3H6, MIR4279, NCOA6, RASAL2-AS1, PLPP2, CHD1L, ACTR3, ELFN1-AS1, C3orf70, AC015574.1,
SFT2D1, QSOX1, CDIPTOSP, RNA5SP378, FOXA3, ENSG00000269859, CENPS, SUMO2P19, S100A10, STX19, ENSG00000272455, UGT2B17, CPLX2, COL4A5, CEP70, OLFML2B, MARCHF9, UBE2E2-DT, SAMD14, MTRES1, LMLN, ZSWIM7, WSCD2, PHOSPHO1, RNU6-593P,
STRADB, ZSCAN1, DICER1, IGFBPL1, RNU1-38P, STMP1, ENSG00000267120, INKA2, ENSG00000254119, RPL21P42, WNT16, ENSG00000159216, DHX37, ZNF514, ACOX2, ENSG00000277583, ENSG00000278013, PPM1A, ENSG00000176222, RHOBTB1, H6PD, ENSG00000255872, ENSG00000263300, CACNB3, TRIM50,
PAFAH1B2, NOL11, TTC13, ZNF263, ECHDC3, TNK2, KCNH6, SHF, PITX1-AS1, WDR37, PARP1, YWHAH, ARHGEF2, SMARCC2, MYCBP2, GRHL1, AVPI1, SLC17A4, AMZ2, ZNF85, AC009487.1, UBE2S, CA5BP1, ANKRD55-AS1, TGDS,
GRIN2A, ENSG00000279453, DCBLD1, GSTM3, CDC50A, NXF1, CNNM2, PCDH1, AKAP8, ENSG00000252787, SGPL1, CRTC3-AS1, RPS15A, ZNF778-DT, MPHOSPH10, TRIB3, PRRT1B, ENSG00000273270, SNORD32A, METTL2B, SRGAP3, ENSG00000230138, DPY19L4, FAM169A, AC090115.1,
RAB40C, ZNHIT6, FAXC, LOC124900432, PMAIP1, SLC38A2-AS1, RF02164, NRIP3-DT, SPIDR, VAMP1, MVK, PITPNB, PDLIM5, CTNND2, AKT1S1, ZNF772, AP000757.2, AC115618.1, C16orf95, AGK-DT, CPD, LINC02436, DVL3, RACGAP1, ZNF350,
ACSL6, E2F5, ENSG00000164616, RNU6-1047P, ENSG00000260219, BCL2L1, METRN, ENSG00000234816, LOC124903629, BANF1, ZNF818P, RNU1-8P, TSC1, PTTG1IP, PPM1G, RAN, BMPR1A, POLR2F-AS1, ZNF341, ENSG00000274197, BBS12, CD300LG, ENSG00000198277, DHCR24, POLB,
SNX25P1, NKIRAS2, ABHD14B, METTL16, DYNLRB1, LINC02875, PATL1, LOC115308161, RBFOX3, RPL31P58, SURF4, AKAP1-DT, TRAIP, CDR2-DT, ENSG00000231031, HILPDA, ANKEF1, TIA1, TMEM232, ARHGAP4, ENSG00000260669, PSAT1, LINC01022, AL118556.1, TTLL1,
FKBP3, CD99L2, SDR42E1, CATSPER1, ACAT2, ENSG00000269476, AC074286.1, TMEM161A, HIPK2, TMCO6, AC022164.1, LOC124909376, DHRS4-AS1, RTL6, CCDC59, MCF2L2, LOC124906892, AL355472.2, HNMT, ADAD2, GRHL2-DT, SMUG1, ABHD5, ATF6-DT, MYB,
ZNF610, TPRA1, CLCC1, TSPYL1, NOL6, HSDL1, AC005229.4, ENSG00000268173, AC008572.1, RPL7P30, PAMR1, LINC01697, ADGRA2, ENSG00000272459, ANKH, KRT87P, GIT2, HECW2-AS1, ROBO3, TXNRD2, TRMT13, AACS, LINC02891, KRT18P68, RN7SKP114,
GGN, RAET1L, PLA2G4C, POLDIP2, IGSF3, RPS6KC1, LRRC58, ZNF703, CHST12, SYTL2, MALL, ENSG00000254680, MAP2K5-DT, ENSG00000215878, C19orf12, STX16-NPEPL1, PAQR5-DT, LRRTM3, CNOT7, TYSND1, LTBP1, PRKAR1B-AS2, PSMD3, BAHD1, ENSG00000267121,
F2R, PLEKHG7, MTHFD1L, KIF4A, SUN5, ALDOC, PAPSS2, AC012615.1, ENSG00000260131, RIOK2, HMGCS2, RFX2, HOXD10, AP000892.1, BTAF1, LINC01436, BRSK1, KCNK3, RAP2C, AC055811.1, STIM2-AS1, ENSG00000256237, FLJ13224, EIF4G3, RBM47,
SLC25A24, DEFA11P, C9orf78, SEPTIN7P2, SLBP, DDX5, TERF2, ENSG00000280365, TMEM266, ARID4A, YIPF4, EPS8L2, FBXO8, SULT6B1, CGN, MIR4773-2, NPW, MAP3K4, LOC124900457, ENSG00000249985, IQSEC3P3, ZMAT4, KCTD21-AS1, CDH26, KLHL8,
TET2, RN7SL153P, DNAJA4, DUSP2, ZSCAN10, AC145124.1, APMAP, REEP1, IRF2BP1, RUFY3, AP001029.1, WDFY3-AS2, NPEPPS, SH3GL2, ENSG00000276680, CRTC3, GAS2, CCDC191, GABBR1, PWWP2A, RIC1, IFT43, LINC02652, ZNF547, CAPN14,
SLC26A11, RAMP1, CRYBG3, EHHADH, PFKM, ENSG00000265342, SMYD2, PCYOX1, GSTO1, SGMS1, EZR, RUMY1, TAP1, EVC2, FEN1, Z97653.1, OGFOD3, EVA1B, MEA1, IMPDH1, TUT7, ENSG00000270549, LINC01876, COPG2, LOC105371083,
PIP4P1, RPL27, HSD17B4, TMEM229A, PEX11G, DPY19L3-DT, ENSG00000264538, FASTKD5, AKT3, SLC66A3, PCGEM1, AC012306.2, ISG20L2, FHIP2A, FGD5-AS1, EYA3, NTM-AS3, ENSG00000255663, MRPS18C, SPINT1, CKAP2, IQANK1, ENSG00000239985, SLC6A9, ZNF431,
ENSG00000232504, ZNF75A, LONP1, ARHGAP19, UEVLD, RHOU, PEX16, ZBTB5, IL12B, ENSG00000248227, MAFK, KATNAL2, WIPF2, METAP1, DYNC2I1, ENSG00000266527, HYAL2, BLOC1S3, PPP1R21, DHRS4, CLSTN1, REPIN1, ARHGAP12, SAMD8, TOP1,
PTOV1, UROS, WDR74, FMN2, PDLIM3, QRFPR, AC007950.2, HASPIN, EFTUD2, LONRF2P1, ZNF876P, GTF2IRD1, ENSG00000258881, GOPC, WDR11-DT, ITSN2, AP003306.2, DNAL4, NTRK1, ENSG00000279075, ANKIB1, FOXD3-AS1, TYW2, ENSG00000236957, BRIP1,
FAM222A-AS1, LPAR6, FAM91A1, MIR6068, CLCF1, HACD3, AC012508.2, MLLT3, ENSG00000241143, CEP41, TMC6, CDK2AP2, EID1, TDRD7, SNHG29, THUMPD3-AS1, POU2F2, QDPR, ALG9, BORCS8, MDM4, RNU6-393P, SCAMP2, RAD54L, SHB,
FKBP8, FTCD, LINC01260, RAB3D, ENSG00000283623, ENSG00000233203, NDST2, MIR6881, AC008687.2, SPECC1-DT, DNAJC14, STOX1, ETHE1, FHIP1A, RRAGA, FANK1, LINC01231, POLR3A, ENSG00000256902, ENSG00000273084, WNK4, ALKBH7, KCNJ2-AS1, QARS1, LIX1L-AS1,
LOC101928924, AC073864.1, AP002358.1, AC080013.4, ENSG00000225302, CDK9, CRACD, LYL1, HOXD3, APOLD1, RNF216, FBXO31, ENSG00000254348, DCLK2, WWC2-AS1, ZNF621, TMEM63B, IGHV1-3, ADD2, AC111149.2, KRT18P55, ZFTRAF1, TNFAIP2, KARS1, FAM86C2P,
SLC2A9-AS1, TOR2A, INTS4, MAP4, NR5A2, ITPR1-DT, AC011500.3, PRELID3B, HSPB6, ENSG00000267299, MARK4, RAB3C, MRPS31P1, LOC105372738, ENSG00000276087, FAM227B, MTA3, PPOX, PBX1-AS1, ENSG00000267348, FGF19, NRBP1, DDX21, LOC101927344, TM7SF2,
ZNF445, NECTIN2, SMC3, AL392086.1, ENSG00000261437, RNU7-159P, INTS11, RNU7-134P, EFEMP2, NPHP3-ACAD11, KCNK1, GPRC5A, CIDECP1, GRPR, ENSG00000258128, MRPS9-AS2, ENSG00000263809, P4HA3, ENSG00000273961, LINC02506, AC074099.1, MIR548AX, GARS1, FNDC11, ENSG00000268790,
ZBED6, ENSG00000255641, ENSG00000213450, DUSP7, IBTK, RUFY1, SHLD2, LOX, B3GALT5-AS1, ENSG00000223475, FAM174A-DT, SS18L2, HAPLN2, CNPY2, NELL2, RHBDF1, EIF2AK3-DT, SUGP2, NRDC, FLNB-AS1, ZNF2, CLHC1, ENSG00000231770, ENSG00000255182, ACTR1B,
ZCWPW2, RAP1GDS1, LINC02945, E2F2, FIP1L1, ENSG00000244153, ENSG00000256311, FOXO4, ZNF473, RMND5A, RNU6-1101P, EFNA4-EFNA3, FLNC, CTNNA1, AJAP1, PLEKHA8, GPN2, ACOT1, C7, CSAG4, LINC02985, PGM3, SOAT1, CD164, SMC6,
AP000769.2, LINC02292, AL020997.2, PTGIS, MAML2, ZNRD2, ARHGAP28, TRIM16L, ALDH8A1, MYO5B, SPRY2, ZNF701, VEZF1, NTPCR, ENSG00000242314, NSUN7, TBX6, STK17A, ENSG00000258290, ENSG00000205534, ALDH4A1, AC068389.2, AHRR, EEF1A1P46, AC123768.2,
APRT, HSD17B12, SNAI1, ENSG00000268889, ATP1A3, ENSG00000259307, NCKAP5L, AC239800.2, ENSG00000233806, GABRE, ENSG00000283590, TRMT1, RPL10A, ENSG00000229401, RN7SL521P, RNA5SP329, DNAJC27, RPL7P7, MIEF2, LOC100418723, ENSG00000266950, STK38L, ACOT7, SRP68, CCDC13,
TMEM52, APP-DT, ENSG00000253390, PCDHGB4, HSD17B8, ENSG00000266929, FOXM1, RNY3P7, TDP2, AGL, ACAD9, AC020922.4, TTC36-AS1, PDCL, GTF3C6, NPFFR1, ENSG00000269514, ABCC12, ENSG00000260081, RALA, EPB41, ENSG00000267552, ZNF665, TMEM214, H3C5P,
HAGHL, DMGDH, ZC2HC1A, DHX9, PHOSPHO2, ENSG00000236200, ENSG00000225264, AASDH, EEPD1, AC087620.1, RN7SL108P, TIGD5, FOXRED1, ENSG00000230295, CEP44, FST, CMIP, KYAT1, ARHGAP20, CDH5, TLR1, KTI12, FGFR3, TOMM6, LOC124906146,
ZNF891, OSR1, MARK1, ENSG00000270330, CNOT8, AC024451.4, PEBP1, UQCRFS1-DT, SFT2D3, CNST, ETV2, ENSG00000230165, TEX22, FAM86HP, MT3, SPR, LAMA5-AS1, PARG, PAG1, AC110285.5, ZNF845, ZFAS1, LOC100507250, FAM149A, CXCR4,
C1QTNF9B, TANGO2, TBC1D16, AC008063.2, GNPAT, RNU6-924P, ENSG00000277072, SSNA1, ENSG00000197670, KIF6, MAGEA12, RNU6-899P, ENSG00000227436, HS6ST2, AP003419.2, ZDHHC12, GBE1, GMFB, DMRTA2, UBE2V1, GLIS1, TBC1D24, AF107885.2, ENSG00000174715, AC005288.1,
AP001476.3, NHERF2, ENSG00000262660, DNAH7, RNF123, ADAMTS7P1, MMP10, ANKRD44, GIHCG, GRIN3A, PSTPIP2, NOA1, GTF2H3, HIBADH, CERS3, KBTBD8, AUNIP, ULBP3, RALGAPA1, MAFB, ASB9, CFL1, RN7SKP161, VCAM1, MYCL,
LMO2, ENSG00000234775, ACSS2, HFE, EPHA5, SOCS2, ENSG00000282206, ZNF33B, ENSG00000273712, SEC1P, FOXO6-AS1, ZMYM1, PLRG1, CCDC57, SMARCD2, CCDC81, FAM76A, AC062004.1, PRRT3, FUZ, ENSG00000232105, DOCK2, FNBP1, SDC4, DENND5B,
CPNE7, GMPS, KDELR2, ENSG00000237118, ENSG00000259641, HEPACAM2, ENSG00000241947, CD226, ENSG00000276805, ZNF114, L3MBTL3, LST1, ENSG00000233639, TNS3, PLK3, MIPEPP3, HTR4, PIGPP4, CFAP61, ENSG00000279063, INPPL1, LINC01711, BAK1, ZNF518A, TMEM30A-DT,
ALG1L8P, MTMR8, KCNH5, AL121988.1, CMTR2, WASF1, FAM241B, KHDC1-AS1, GSTZ1, DOCK3, LINC00879, MRPL3, MPIG6B, TENT5B, ZNF875, AC004917.1, TAFAZZIN, ENSG00000254779, DDX47, SLC37A1, AL031674.1, SNORA24, ENSG00000270344, TBC1D15, LAMB2,
MTMR12, MST1R, DNASE2B, ENSG00000279809, CCND3P2, PLOD3, LINC01337, ENSG00000226445, USF3, ENSG00000241146, AL356859.1, FBXO21, H2AC8, MIR4703, ENSG00000225506, RN7SL392P, ZRANB2, RHOBTB2-AS1, ACADL, DDIT3, EEF1A1P36, SPMAP2L, LINC01574, ENSG00000275515, ADNP,
SLC35A4, CEMIP2, CISD3, SLC1A1, HSPA13, MTHFS, DKKL1, RPL21P29, NAP1L4, PRR13, URGCP, NAV2-AS3, SLC48A1, LUC7L3, RNU6-161P, LOC124908064, AC079610.1, TULP3, ZNF281, ENSG00000245281, CALCOCO1, TFCP2L1, SCN5A, ZNF747, ZNF510,
AAMDC, SRD5A1, ZNF184, MITD1, LINC00604, LIPC-AS1, SEPTIN8, MYADM, MXD3, CRYM, ENTPD3-AS1, LUCAT1, FRMD4B, GNL1, AGPAT2, STK16, MIGA1, ENSG00000257094, USP34, ENSA, PCCB, PIK3R2, MT-TS2, UFC1, ENSG00000225935,
PDE9A, LBX2-AS1, KLHL21, CALHM5, MRPS31, MIR1273C, MOB1A, ENSG00000275386, DCXR-DT, MC5R, PITX2, SNAPIN, TRIB2, CRPPA-AS1, ZNF654, ENSG00000276718, ZBTB7B, ARPC4, ULBP2, SLC9B1, AL645924.1, LOC105369908, AL390860.1, MOB3B, CEMP1,
RAD51D, ZIC2, WDR20, OCLN, NUCB2, TRGV7, TNFRSF10B, SRXN1, LOC105378482, L3MBTL2, SLC4A7, SH3BGR, ZSCAN21, CLBA1, CACNA2D2, FOXRED2, HES4, KRIT1, POMT1, TAFA1, APOBEC3B, GVQW3, ENSG00000213594, FRMPD1, DLX2,
PRRX2, ENSG00000258704, DDX11L5, ENSG00000259164, RAD52, PLPP5, TOGARAM2, TTC28, SMPD4, ZNF652-AS1, ENSG00000244480, SLC43A2, ABTB1, ENSG00000273340, AC007663.4, AC243972.1, GPR137C, OXA1L, ANKRD1, EIF3B, PSMA2, MAL2, NDUFA10, DARS2, DACT3,
ANKRD36, MRPS30, BDH1, GPSM3, SNX24, ADGRG7, NRSN1, EPPK1, STRBP, AC011815.2, TP53TG5, CYP46A1, JPX, MYO1B-AS1, PGAP2, SEMA4D, CTCF, ATP6V0C, PDCD2, EPS15L1, HCFC2, ENSG00000214077, AAMP, SELENOF, DLGAP1-AS6,
B4GALT3, ENSG00000268510, ENSG00000197182, NLN, ACP1, PDK1, C17orf58, RP9, SNORD45C, APIP, PTGR2, SLC17A3, PRIMPOL, PPP1R14C, MIR4505, KIF1A, IDH3G, ENSG00000179342, HPS4, USP54, AC005785.1, SMAD9, FMC1-LUC7L2, TMEM167A, MYL6B,
CCNJL, LINC02345, IRF9, ENSG00000213904, CAPS2, ENSG00000226212, RBM48, ZNF771, FAM169BP, ROR1, ZDHHC16, ENSG00000214369, AC040170.1, BBS10, SNRPD3, UGT2B4, LINC02391, PGK1, ENSG00000257359, H3C7, ENSG00000271680, ZFP69B, OR4K17, ENSG00000228835, AC020978.4,
RARG, PPM1B, PRPSAP1, ING4, PPWD1, MCAT, RASSF3, HOXA3, HNRNPAB, RNU6-784P, ENSG00000270149, HDAC8, SSTR1, CCHCR1, ENSG00000215440, ZNF250, ZNF397, CCDC169, MIR4790, ANTXR2, POFUT2, KRTAP13-5P, NPAS4, MFNG, FASTKD2,
NBPF25P, RAI14, MIR4466, ATOSB, MIR4734, ZNF644, FOSL1, EBF3, CTTN, BYSL, SPACA9, NAMPT-AS1, MISP3, DIS3, SEC14L5, XRCC3, S100A3, TTC12-DT, AL359878.1, BEND6, MTERF1, WDR83, LOC124904917, AC004156.1, ERCC8,
TNKS2, CEACAM7, MAP2K6, C1QBP, ZNF382, SAPCD2, ENSG00000279221, IFT88, RAD51-AS1, ENTREP1, MRPL32, NEMP2-DT, ENKUR, AGFG1, ST20-MTHFS, UQCRB-AS1, NUP88, AP000350.5, LINC01635, RASGEF1A, ATF3, SAMMSON, ADCK2, ENSG00000273331, NUAK2,
LINC01524, DNAI1, ENSG00000235079, ENSG00000237021, UBXN2A, NTAN1, GFPT1, CTPS2, STIM2, TSPAN3, WDFY4, FBXO34-AS1, RPS19BP1, LY6G5C, SMAP2, ANO6, MIR4512, CITED2, VIPR1, ENSG00000271022, EPRS1, KCTD20, RAI1, COX17, NFKB1,
SLC25A33, CFAP95, KIAA1191, SERTAD3-AS1, MRPL9, AFF1, AVPR1B, TXNRD1-AS1, RPL10P15, PFKFB2, CALCRL, APOL4, LOC124905268, ENSG00000239881, SKOR1, LYRM7, POT1, RNU4ATAC, ENSG00000141858, GART, LINC02259, AC026336.2, CMC1, FBXO10, ZNF835,
HNF4A-AS1, PLEKHG4, SPATA13, PDF, ZNF519P4, LOC105372710, SNRNP48, TTF2, DRAM1, DTX1, CTNS, UBE2L6, MLPH, ASPH, CPPED1, FCHSD1, AURKC, DDX25, PGGHG, MIR3663, SAP30-DT, RPE65, AC008522.1, ZNF578, SEC22C,
LINC01359, LOC100506911, CRBN, ADGRL1, SERINC4, MRPL20-AS1, UBE2F-SCLY, NHLRC3, CNTN2, MIR4281, AL391704.1, MYH9-DT, LIMK2, ENSG00000237920, ARHGAP31-AS1, STPG1, SEC22B, ENSG00000235151, ADTRP, RNU5B-1, CYTIP, RAB9A, TTC12, KLC3, IFI16,
HAUS5-DT, COX5A, MYO1H, AC015912.1, MIR137HG, MYBL1, PIGM, PIGL, AL590385.1, AHI1, DPH1, HEBP1, CFTR, OVOL2, AC243967.3, ENSG00000248807, AP3S1, MED24, PIGK, ABCD1, RAB6C, RC3H2, ENSG00000267340, ASTL, TBC1D28,
TMEM72, TESC, BSCL2, TTLL6, MAGOH, SPATA20, SCML1, PSMC3, RPL36A, SERGEF, FAM66C, PNMT, ENSG00000249345, TYRO3, ENSG00000224441, NDUFAF5, TMEM25, STK40, GREB1L-DT, ATP11A, CXXC5, MARCKS, ANO7, LINC01776, TPT1,
NAA15, NOL4, LINC01315, PAQR9, ENSG00000270332, RGPD8, ZSCAN22, SNAP23, RDM1, SLX4IP, ENSG00000224688, AL592071.1, LRRC52, ENSG00000268186, ADRB1, ENSG00000258793, AC013546.1, AC093010.2, TNFRSF11A, ERAS, UBA2, JAG1, GABRA5, QPCT, AC003991.1,
FRG1BP, IL2RB, EPCAM, FGF5, HSD17B10, ABHD14A, AC074044.1, AC068025.1, IPO4, UBA5, FSHB, ENSG00000250666, MRPS33, MDC1, ZCCHC9, ELN-AS1, ENSG00000266865, MPP4, SYNE4, AC127024.2, AC010319.5, MTCL3, AGGF1, NUP160, LTBP4,
SPTAN1, OCA2, MICOS10-DT, RPS15P9, SNX30, CATSPERT, ZNF786, PPP4R3B, SLC7A6, ATP13A3, KATNA1, ENSG00000273701, MINDY2, INPP5E, CBX4, PPP2R2C, TIPE1, LINC01465, SLC22A4, LXN, PTPN2, SPPL2A, POC1B-GALNT4, PRR5L, DNAH5,
CKS2, AP001172.2, MUC15, FOSL2, MED28-DT, RPAP2, ENSG00000229498, SLC22A10, CFAP69, RPS26P4, MIR548C, ENSG00000156273, ENSG00000259338, ARMC8, TTPA, FHIP2B, CLIP3, NPPB, PFKP, MCM3AP, MAPK9-DT, PIDD1, AC135178.4, CFAP91, ELP2,
ORMDL1, STXBP3, BRWD3, MAPRE1, JAM3, BTG1, ENSG00000255115, MEX3D, GPN3, ZNF446, VLDLR-AS1, ENSG00000260729, NEMF, ACTN1-DT, CCDC183, PSEN2, AP004609.1, CENPP, ENSG00000229947, ENSG00000231856, TRAPPC13, ENSG00000230154, RAB3IP-DT, SLC25A42, LOC105370061,
ENSG00000236643, KANK1, SHTN1, YIF1A, IL15RA, HMGB3, PHYHIPL, KRT2, ENSG00000230402, MIR4661, TSEN15, TFF3, KLHL17, ENSG00000232928, GPBP1, ENSG00000232063, ST6GALNAC3, FANCM, MARVELD3, ENSG00000179082, MCTS1, VPS35L, CCDC15, ATP8B1-AS1, CAB39,
CHRM3-AS2, ENSG00000270729, ENSG00000233098, CDC42EP2, LINC02387, ENSG00000251508, ENSG00000254442, ENSG00000275645, ATP6V0B, ZFYVE19, ENSG00000234336, SAMTOR, AC023790.2, KIAA0319L, PMEPA1, SLC35E1, PKDCC, CLTA, PHTF1, XBP1, SP110, AC108002.1, PIAS3, AC137630.3, PDXDC2P-NPIPB14P,
TRERF1, MPLKIP, XPC, SDHAF3, ENSG00000253244, PLCL1, HECTD4, GRSF1, KCNQ3, CDC42EP3, AL022318.1, ZBTB21, PSMD5, CYP51A1-AS1, ENSG00000234800, KAT7, ENSG00000230899, ZRANB3, GNA11, PALM2AKAP2, AZIN2, EYS, ZIC4, KATNB1, NUDT16,
ENSG00000273734, MN1, SLC16A6, AVPR1A, PHAF1, CD53, EMSY-DT, PREP, ENSG00000244879, TIMM21, LINC00200, ENSG00000272647, IGLV3-21, WDR44, ENSG00000279161, AC025766.1, SRPRB, GSE1, WHR1, WWTR1-AS1, ZNF641, FBXO16, AC022613.2, ARL6IP4, EMX1,
PRKAB1, BLTP1, SNN, TACR1, WIF1, AC055717.2, HEATR5A, PDCD5, ZNRF2, CACNA1H, FAHD2A, ENSG00000272916, GDF6, CYP27C1, RUNX3, ENSG00000258568, NOB1, GPR27, HNRNPUL1, PRTG, SNORD46, ENSG00000214145, ARL14EPL, P3H3, AC092611.3,
ENSG00000268643, KIFBP, RSU1, STX17, DNAAF4, IQCE, ENSG00000234261, ZFAND2A, ADH5, USH1G, IVNS1ABP, SCARF2, MYO9A, AGPAT4, LENG1, ATRX, C13orf46, RNF186, NGDN, ZNF516, ENSG00000254308, PTPRCAP, PEAR1, IL12A, ZNF497,
SRP14, HEATR3, LOC124900329, VDAC1P13, VPS11, MIR548AL, GORASP1, MPI, UCHL1-DT, ENSG00000217801, FFAR2, DENND6B, KRT19, PLA1A, AC244453.2, TRIM69, CNTN3, SOX6, LNX1, AC027601.3, DHRS1, EFCAB8, ATL3, GAB2, ELMOD2,
CEP55, HS6ST1, MIR4458HG, AC118755.2, ENSG00000236352, SPINK2, FRS3, ENSG00000279908, BNC2-AS1, POP7, AC091564.6, PRMT5, AL391069.3, ATG7, CYP1A1, RPL9, BPIFB3, ZNF32, ENTREP2, SEC24B-AS1, IMPA1, ZNF793, AC096920.1, TRAPPC6B, LARS2,
CYP4F3, PIK3R1, DPY19L2, AC087521.1, ZNF280C, LOC124905134, CPXM1, MRFAP1L1, HSBP1, CBY1, VPS52, DTWD2, SYS1-DBNDD2, EGLN3, FAM241A, ENSG00000149557, APPBP2, ZSCAN16-AS1, NEFH, CHCHD7, EFCAB10, PDGFRB, PMPCB, ARFGAP2, PDIA6,
ZNF559, KLC1, EPAS1, ALG11, C17orf67, BCL9L, FAAH2, PPP1R15B, DAZAP1, MRPL30, ZFPM1-AS1, FOXG1, CLIP1, DTNA, CNTFR, CDC23, LOC124900270, DHX8, LINC01451, ARPIN-AP3S2, CCDC3, RFC5, ZNF224, TBC1D8-AS1, BNIP1,
ENSG00000254010, PAXIP1, PDE4B, KLF11, MRPS12, ENSG00000214900, ENAH, COPRS, RASSF5, AC073525.1, AP2S1, CCNY, ZFYVE9, CGB2, DOP1B, RBM43, ZNF683, ELOVL4, PRNP, ENSG00000283563, UBQLN4, SH2D5, LINC01852, SOCS2-AS1, TKT,
VGLL4, COA8, PLXNB3, ENSG00000273904, GNS, HADHA, C1GALT1, GATA1, ASB16-AS1, NSD3, POU4F1, EIF5, SLC31A1, AP001619.1, USP7, PCP4, PI4K2B, GUSBP1, H4C3, TMEM187, ENSG00000245958, IFT80, GPAM, LINC02029, KIF23-AS1,
ZNF222, SLF1, SLC38A4-AS1, LINC00474, ISCA1, ALG1L3P, SLC43A3, VAMP4, RUVBL2, TAF1A-AS1, FTSJ1, GALNT16, ZNF329, HEMK2, FLJ46284, DAAM1, ENSG00000282827, CDS2, NSD1, NDUFS4, PRMT2, RBP4, ZNF25-DT, NR4A1, ZFR,
NOL12, TM4SF1-AS1, KCTD5, TRMT10A, CRELD1, TENM4, LOC100505774, EIF5B, SESN1, FANCD2, ENSG00000272192, RNU6-545P, UBE2K, MAK, ZNF385D, MYBBP1A, ENSG00000254067, ZNF692-DT, SCN3B, CENPBD1P, AC119427.1, ZNF586, ENSG00000231703, CDCA7L, TMEM14A,
NFIA, ENSG00000262879, GTF3C5, IGFL2, ZNF528, ANK3, PRSS12, CDC34, EMC7, ENSG00000249686, USP42, LITATS1, MS4A3, HNRNPK, TSPAN4, MAML1, LOC105372969, AC105935.1, RPL23AP7, GK5, LSM4, KAZN, PRPF39-DT, C8orf44, RNASEK-C17orf49,
ZNF148, KTN1-AS1, RPAIN, KLHL22, RTL8A, ZDHHC1, BORA, ENSG00000261423, AC068205.2, CLPTM1L, TRAF4, PABPC1, ADCY9, DYRK2, CAPN1, GAS1, IGLV1-36, GPX4, UMAD1, ITFG2-AS1, SNORA57, SERTAD3, AC117500.3, RPL23AP79, PALB2,
EIF2S1, PAXBP1-AS1, CAMKK2, CCDC146, POLD1, ANKRD62, AL357140.2, OTUD1, DDX39A, MNX1, THOP1, AFAP1, AC110760.1, UBAP2L, DAZL, ENSG00000219682, TRG-AS1, PPIE, PITPNA-AS1, ACD, MRC1, LIFR, ZNF133, RFC2, PROSER2,
ENSG00000236021, ARHGEF37, RPL4, OPTN, ENSG00000275693, ENSG00000251062, TFIP11, ARID3B, GPR180, UCHL5, RXFP4, HSPA1L, GNRH1, KRT8P46, GRAMD1C, CCDC169-SOHLH2, LINC03033, LINC02844, TAF1, DDX19B, ENSG00000236307, AC004908.2, RFXAP, SEC11C, ENSG00000177337,
ZDHHC4, ENSG00000276991, EML5, DST, FLG-AS1, SLC16A10, MIR6790, PLOD2, ENSG00000258620, PART1, TBCB, ENSG00000244239, MIR6090, AC139530.1, ANTXR1, RWDD2B, ENSG00000280904, C20orf202, Y_RNA, SRP72, SOBP, FAM24B, HMBS, MANEA, ELOVL5,
AL133410.1, TRAF3IP2, LCK, ENSG00000261431, PRIM2, AL513320.1, BCL6B, ZNF580, LIG1, LOC105374235, ENSG00000228340, FLVCR2, AC027796.5, DRAM2, ENSG00000272259, HERC5, ARRDC3, AC096588.1, TMEM87B, C12orf75, TBX3, MSL1, SNORD59A, VCL, TRIM29,
C18orf32, LIPG, CELF5, CDC42EP5, HEXIM2, LINC02739, RAP2C-AS1, KCNH2, DLX6, ALDH3A2, ENSG00000220378, SH3D19, SMARCAD1-DT, RFX4, NLRP14, LIN9, REEP3, PBXIP1, RAB6D, FAM237B, URM1, RNU6-933P, ALDH3B1, ZDHHC14, IL17RB,
ENSG00000279300, MRPL36, ENSG00000242552, AC092295.1, ZNF534, LIPA, EEF1AKMT2, TSC2, MBNL1, ANKLE1, ABHD16A, MBD5, DEPTOR, SURF1, CPQ, ZNF585B, OR51B5, MED22, AC009118.2, ITGA9, CAPN12, UBL3, PRXL2B, TXLNGY, MIR4716,
CUL5, PIGX, LOC105371090, ZSWIM9, ENSG00000260156, PPBPP2, ARHGAP42, AL122125.1, SRPK2, ENSG00000204685, ENSG00000234688, AL355076.2, ST7L, SLC26A6, CEP250, RAD9B, NEIL3, TTLL11, SMAD1, AC027031.2, ZFAND1, GID8, JOSD1, SP3, MACIR,
VKORC1, KIF26B, WDR53, PSMD11, PPIAP46, PRRT1, CBARP, SUSD1, TROAP, WDR25, SLC25A10, CALM3, SNTB1, ST8SIA2, SATB1, PRMT5-DT, IMMP1L, HHAT, CCL11, ENSG00000278862, ENSG00000166272, STK4-DT, GLI2, RNA5SP492, TKTL2,
FBXO3, SEC24B, COMMD2, HAGLR, RAD23A, PIK3R3, AC133106.1, SPRY4, FOXL1, EIF2AK3, ERCC4, SMOC2, TPPP, EXOC1, DNAH17, EXOC4, ENSG00000274430, AL445685.1, AC022201.2, AC078909.1, MB21D2, LGI4, ENSG00000257921, CASS4, AC068768.1,
FPGT, CGNL1, RNF167, WDR35-DT, GLP2R, ST6GALNAC4, UBXN6, ITPKC, PLEKHG5, SETD3, MTURN, AP006287.2, PRRG4, GDAP2, SDHAP2, CLINT1, GATA3, RPS15AP29, ANXA2R, CREBZF, RNF125, PTP4A3, LPIN2, TTC7B, SLC7A1,
DLGAP4-AS1, TMEM218, SELENOK, KCNG3, TRAPPC6A, TBL1X, MEAK7, RN7SL832P, TMEM98, HPS3, AL078587.1, ALDH16A1, UBAP1L, CASP2, EPM2AIP1, TUBB3, AC103564.1, FIG4, MED21, TEX11, MESP2, RUSF1-DT, TXNDC17, AC135279.4, SPHK2,
LINC01116, CALR, JAG2, IL23A, UNC50, ENSG00000240050, FCRL3-AS1, LINC02851, CCDC38, DNAH14, DUX4L37, GPHRA, MIR4638, SLC37A3, RNU1-70P, ENSG00000269533, ZNF823, BLM, SNORD27, XKR9, ATOH8, WFDC3, LINC00160, MIR3646, SCN8A,
DNAJC22, KLRK1, PKNOX2, MYOT, PSG8-AS1, ENSG00000273674, AL138831.1, UQCR11, ENSG00000259593, TRIM45, ZFP28-DT, GNG5, SH3TC2-DT, TTLL9, STAT2, AL731577.2, NFE4, ZNF480, GLE1, MON1B, EIF3D, CLN8-AS1, TAOK1, IGHV1-24, ERGIC3,
FHDC1, RNA5SP232, FBXO45, RAD17, XTBD1, CALM2, ENSG00000255169, TUBA1C, PELI1, RAB14, AC002310.2, PTTG1, TMED1, AC007656.2, PERP, SLC30A5, GADL1, HMGN4, ESR1, MRPL39, ABCA4, DDX6, DLC1, VPS41, CFAP46,
PPP1R18, LOC124904411, MIR4795, MIR6856, ENSG00000228201, CCNT2, YBX1, VPS16, C3orf18, ENSG00000280222, AC016738.1, HVCN1, RNVU1-6, PDGFA-DT, SNHG32, ENSG00000263063, YPEL4, ERI1, HOXA-AS3, AL160006.1, CUL4A, ZBTB22, ADAMTS7, ECI1, ZEB1,
ENSG00000230882, SIPA1L1, LDAF1, TBC1D20, ENSG00000250159, LINC03008, LINC02518, AC018521.2, SMG7, MYCBP, HR, RPRD1B, PELI2, KLHDC10, STXBP5, ENSG00000272057, HOOK1, MSI2, STOML2, PSMD4, AXIN1, GPC1, CHGB, OTUD6B-AS1, BBX,
YIPF3, SLC6A11, MYL12A, CXorf38, CRCP, LBHD2, ARHGEF17, ACSF3, ENSG00000232412, BEND3, MT-CYB, CLDN16, LARP6, CCDC74B, GRK3-AS1, RPL3, MIR887, EP400, ENSG00000243501, ENSG00000116957, ACSL4, PLAC9, MECR, ZNF143, NOC3L,
SEPHS1P6, CXXC1, ZNF66, ENSG00000186940, ACO1, PDCD2P1, ATP13A4, GPR162, AC011481.1, RPL7AP70, AL160291.1, ILKAP, SETD4, CEP72, DNAH10, APBA1, SDHB, NXN, HDAC5, SYT8, LOC107986337, POLA2, ENSG00000239523, MRPS21P7, TIMP2,
THAP7, DDX11L2, SNF8, ZNF44, POLDIP3, PHGR1, VARS2, AC078846.1, ENSG00000276418, PRRT3-AS1, GCAT, CR1L, AC145285.6, COXFA4L3, ENSG00000264772, ZNF767P, CA11, MBIP, ZNF521, ZNF566, FZD10-AS1, SSBP2, SP4, KLF17P2, FAM124A,
SEC24C, GSC, EPB41L2, PRR23C, AC093072.1, ISY1, MTRF1L, MYO5A, MCPH1, DNAJB14, BX322234.2, DCPH1, THBD, RPN1, SGTB, AC027018.1, GDI1, LINC01750, ABLIM1, A2ML1, ENSG00000272645, CORO1B, NDUFB9, NLRP8, SNORA78,
SCP2, SNHG1, FAM133B, RNU6-307P, AC007029.1, AC015802.4, GCFC2, AC068295.1, MIR4521, R3HCC1, AC073896.4, CRTAM, ENSG00000271991, TCEA3, ATP6V1G1, UQCC1, AC100872.2, LEPROTL1, ENSG00000237166, TRPV3, ELAVL2, POR, MYG1, DUSP1, FANCL,
GSDMC, CHDH, ZNF674, CC2D1B, PML, ENSG00000228236, LIN28B-AS1, GAD1, ANKRD13B, SZRD1, HBS1L, FGF14-AS2, TRMT10B, ENSG00000223478, SKAP2, EXOC3L2, TCF7, LYNX1, AQR, TRMU, RPUSD1, ATXN1, ENSG00000258829, YIPF6, RP1,
LINC01010, LINC01833, ABCB4, RPS23P8, ENSG00000280671, PRAG1, SIPA1L3, WFS1, MBOAT7, AC098850.2, QTMAN, ADI1, DSEL-AS1, CLN8, PAPOLG, SLC12A6, TAX1BP3, IGLV1-51, GYG1, STN1, LAMTOR4, MIR22HG, RHPN1-AS1, STAU1, RHOBTB3,
AC110285.6, MRPL51, MBL1P, ENSG00000280151, PIGS, RBBP6, PTHLH, ENSG00000262099, ARAF, DNPEP, ENSG00000225914, DDX27, PSMG2, ALPK1, KLK4, SNAPC5, ATIC, OXCT1, PXDC1, ENSG00000234279, AL136298.1, MAP1S, SPDEF, RPP38-DT, TDRD3,
RIPPLY2, ZNF594-DT, PCDHB5, SEMA6D, TFB2M, ATP5MF-PTCD1, SETD1A, ATP6V1D, ENSG00000276706, PDCD6IPP2, SGO2, ICAM1, AC015961.1, AL158211.3, ITGB2, SLC35F2, HNRNPD, TMEM82, SLC30A6-DT, TOMM34, TLR6, ENSG00000213509, CMTM3, BCAT2, CPEB3,
AL353708.3, ZSCAN25, SLC35D1, S100PBP, CHAF1A, ENSG00000188365, MIR3934, ENSG00000204055, LOC107985101, CTSA, JAKMIP2, KIAA0586, TMEM141, FOCAD, WDR73, AL157813.1, NRIP1, TEX13D, VKORC1L1, ENO2, XPO6, CLPB, FOXP4-AS1, ENSG00000258691, ENSG00000225746,
TM7SF3, ZNF410, THBS3-AS1, RPL41, VIRMA, VPS53, SLC12A1, SAMD13, DNAJC18, DDX41, USP38-DT, NEUROG2-AS1, RAD54B, NOVA2, TCEANC2, ARRB1, LILRA5, FOSL2-AS1, CREB3L2-AS1, NELFB, AJUBA, RPS15, ZNF639, BOD1L1, ARFGAP3,
NMT1, RMP24, ABI1, H2BC9, ENSG00000258790, COSMOC, ARFGEF2, AC079921.2, ENSG00000255000, HISLA, ENSG00000258674, TNC, FOLR1-AS1, CFAP53, SACM1L, AC134043.2, ENSG00000251325, TMEM14C, AMD1, CDK1, TRIM21, TTC29, ENSG00000236514, LRRC24, FBXW9
